Organism: Homo sapiens
Source: miEAA, GO Annotations indirect mature

microRNAs (7):
hsa-miR-192-5p hsa-miR-215-5p hsa-miR-376a-5p hsa-miR-26b-5p hsa-miR-376a-3p hsa-miR-26a-5p hsa-miR-524-5p

microRNA set: meiotic spindle assembly checkpoint signaling (GO:0033316)
